Organism: Danio rerio
Source: FishEnrichr library GO Biological Process 2018
Set type: genes annotated to a Gene Ontology biological process

Genes (25):
sgms1b, elovl1a, elovl8b, sgms2b, elovl6, sccpdha.1, hacd2, kdsr, elovl6l, sgms1a, elovl8a, si:ch73-41h24, elovl5, elovl2, hacd1, hacd3, sccpdhb, elovl7a, elovl7b, sccpdha.2, sgms2a, elovl1b, samd8a, elovl4b, elovl4a

Gene list: membrane lipid biosynthetic process (GO:0046467)
